Relations of Homo sapiens SNORA1 in curated interaction databases, through Pathway Commons

SNORA1 interacts with RNA18S5 (IntAct) [PMID 27184079]; RNA28S5 (IntAct) [PMID 27184079].